# regulation of cardiac muscle cell action potential (GO:0098901)

Organism: Rattus norvegicus
Source: miEAA, GO Annotations indirect mature

microRNAs (4):
rno-miR-1-3p, rno-miR-181d-3p, rno-let-7a-5p, rno-miR-30c-5p
